Organism: Arabidopsis thaliana
Source: Plant Cistrome DAP-seq (O'Malley et al. 2016) (part 2 of 2)
Assay: DAP-seq on native, methylated leaf genomic DNA
Peaks: 15677
Target rule: peak summit from 1,000 bp upstream to 200 bp downstream of the gene start

Genes with a peak near their start, continued:
AT3G58480, UMAMIT43-psi, AT5G26850, AT2G45290, AT4G33666, G3Pp4, AT3G53930, PME38, AT3G54366, RTL2, AT5G17270, ZF14, NRPB7, FZL, AT3G48120, AT1G21500, AT3G50990, AT1G26650, TAS3b, AUF2, PYL12, AT5G56940, AT1G08400, AT2G43580, HBP5,
AT5G25800, AT5G18404, AT1G03740, AT1G61850, CCR3, AT5G58410, RLP26, Phox1, SKOR, P5CS2, CAT7, AT3G15160, AGL28, AMK2, MYB1, AT1G26640, AT5G54210, AT3G09410, NUDT9, RNR2A, AT5G55060, AT2G04235, AT1G22830, AT1G10090, AT3G43740,
WEE1, PAO3, AT4G00467, AT5G43520, emb1129, SVR1, AT4G36210, AT5G50020, AT4G38560, AT1G28540, TBL25, ACT7, AT1G06200, AT1G29720, AT1G47340, AT1G08005, AT1G09640, HEMC, PAG1, AT4G17100, RP1, PHT3;1, AT5G61800, ABCG41, CXIP1,
CYP96A15, HAT14, CK1, AT2G31140, AT2G19630, AT4G21903, APTX, AT5G57070, AT5G56040, AT1G73920, AT2G27790, AT5G61510, AT1G14940, AT3G49410, AT1G57613, NTL8, AT1G22750, GAUT14, CDC48B, AT2G36240, GT18, AT2G15560, AT1G01471, AT1G79620, BSK11,
AT1G80720, AT3G50685, SYP21, AT3G21945, MYB12, RAP2.10, FAS2, SD1-29, GLK2, Lhca6, AT2G24780, AT1G74350, AT1G08870, E13L3, AT5G59950, AT1G50040, NCRK, COB, BUBR1, AT3G07790, AT5G03285, AT2G41470, PyrD, AT5G37540, AT5G65560,
AT3G07910, SKS6, GAUT1, AT2G40770, AT1G07615, AT5G56590, AT2G21237, PPCK1, AT4G18280, AT5G48980, TMT3, AT3G14431, AT3G27120, ABCG31, BNS, AT3G18215, AT5G56670, AT5G61400, AT4G36052, AT4G24830, SEC3B, XTH20, AT2G30505, AT1G33270, AT1G47655,
AT4G30010, AT5G58480, AT4G25930, ACR11, AT3G07830, AT1G78070, Tic20-II, AT5G58510, AT1G04985, AT1G13460, AT1G67360, AT2G02780, BSK3, HEMD, AT4G39470, AT2G28790, AT3G60810, AT3G47030, AP4.3A, sks3, BETA-OHASE 1, AT3G07470, AT3G26950, AT5G08360, RAB18,
AT3G05300, AT3G44840, PSBTN, AT2G46520, AT5G62865, AT5G11900, AT2G37810, AT5G55780, AT1G60080, P58IPK, AT1G28500, AT1G55365, AT5G18630, WRKY51, AT5G22820, AT1G18430, MIR166e, AT3G10030, AT5G62650, AT3G50650, AT5G18190, AT1G55790, CCR4, AT3G47830, MYB56,
AT5G20790, MYB65, AT5G10110, AT4G10270, AT1G56710, ARA-2, ERD2, PPa4, AT5G14580, AT1G13608, AT5G62660, AT1G11785, UMAMIT44, MPL1, AT1G11630, AGP5, PRF1, PP2A-2, AT2G36695, AT5G41460, GCL2, GH9B8, AT2G33640, AT3G49796, NAKR2,
AT1G32420, AT3G13350, FLS3, AT5G40790, UBP7, AT5G58005, AT2G25355, AT2G27430, PAD3, AT4G39404, AT3G01170, AT5G07960, CFM2, AT4G20760, AT3G03150, AT2G13960, AT5G40620, AT5G16680, MKK9, Fh5, AT5G22070, MBD4, AT1G11230, AT1G01870, AT4G34310,
AT2G40400, AT3G51980, AT2G42390, scpl48, AT2G20590, AT4G02760, ICK5, AT1G11100, AT5G15400, AT2G43850, LIP1, AT1G56130, AT3G13500, AT5G12930, AT2G22420, AT2G39805, AT4G23620, ABCI16, AT3G02030, AT5G38314, CAND1, TIM44-1, AT5G03100, AT1G04560, AT5G46600,
LEA4-5, AT5G46640, AT4G33980, FD4, AT2G32320, AT1G67510, FTRA1, AT3G07460, TLP8, EXO84B, AT1G76270, ABCG12, RAD54, AT3G56260, SYP32, AT3G15290, PLA2-ALPHA, AT2G05755, WRKY8, AT1G74410, AT1G49015, ATL2, AT1G23300, AT5G02240, PI4K GAMMA 1,
BT2, AT1G49150, PGP1, PTAC5, CDC2, AT3G29644, AT2G27385, AT5G02710, CYP81D1, ULP1D, MYB25, AT4G19980, AT1G61750, AT1G07580, FLA18, AT3G60980, AT2G28050, AT5G06790, AT2G21187, AT4G00585, ADR1-L1, AT4G02725, PES2, AT2G31010, AT3G06990,
AT1G61620, AT4G16970, AT2G44630, SLT1, AT2G45540, AT4G09520, AT4G02540, XT1, AT4G14270, AT1G01350, AMT1;2, AT2G46930, EDA4, AT2G46140, AT3G61810, IQD11, AT5G52420, AT2G01010, AT1G06720, AT4G34480, LCV1, AT4G02650, AT3G02700, AT2G21180, AT1G19310,
AT1G31910, AT1G44770, AT3G23460, ATCHX8, AT2G28780, AT2G05580, AT3G07870, RFC3, CEV1, AT3G61260, ERF53, AT3G05570, WRKY3, SIRB, ATCSLB05, AT5G16160, EMB1873, AT5G57830, AT3G09030, PMP, AT4G31930, MTHFR1, AT1G27590, WRKY10, AT1G22960,
AT2G32600, AIRP2, AT1G74010, AT3G15670, RIE1, AT3G09430, AT2G21690, PnsB2, AT4G08170, AT5G18260, AGP7, AT3G13580, AT3G13740, AT1G31410, XCT, AT2G16360, AT3G62200, AT1G21610, KNAT2, AT1G03910, AT3G06770, ECT6, AT4G38092, AT3G47800, AT1G11608,
AT3G50270, AT3G14595, ENODL9, AT5G65990, AT3G32905, DRP3B, AT2G17350, AT1G20310, NERD, PGM2, AT4G01870, CLC-E, AT4G29570, AT2G20930, AT5G26110, AT3G07850, AT5G05965, AT1G08280, MEE26, NET1B, AT1G68250, AT4G23540, CYP708A3, AT5G06970, AT2G39520,
AT4G38225, AT2G29620, AT1G06730, NAC067, AT3G08810, XTH31, AT1G68270, AT5G44960, AT5G58750, AT5G63350, GLP9, AT5G10820, AT5G60990, AT1G49200, AT2G24300, AT1G58235, AT1G07476, RBL14, AT1G22730, AT5G51510, AT3G58820, SPL12, AT5G40720, AT3G08670, PRP4,
AT1G25400, AT3G06070, AT1G66540, AT1G16705, AT3G47850, RBL6, ADA2A, AT2G37820, AT1G75280, NCED5, AT5G42200, AT1G77780, AT4G32272, AT5G11230, AT3G03341, AT5G11580, AT3G07340, AT3G61720, GlcNAc1pUT2, UBP13, CER9, AT3G25715, AT2G40480, AT1G68180, AT5G19100,
AT2G34060, UGT71B6, AT5G03660, AT5G37490, AT2G37890, AT4G09530, KEA2, GATA11, AT2G32820, GATA12, AT1G48860, AT1G12411, TERT, LEA14, PFC1, AT2G25570, AT3G54510, AT2G35615, AT3G04600, AT3G10440, AT2G42955, RCAR1, AT3G06150, AT2G42975, AT2G33705,
AT5G43020, AT1G71730, PLP3a, AT3G09570, AT3G48600, AT5G41350, UPL1, AT1G27050, AT4G14315, PP7, NRAMP2, CKS, AT4G01090, AT5G38990, PFI, AT4G34930, AT3G54625, AT4G22610, AT3G11960, AT5G01712, AT3G42180, AT1G64760, AT3G07750, NAGS1, AT1G54050,
YUC7, RIN2, COX6B, ABF1, AT5G41860, AT1G24577, MTO2, GolS1, AT4G05460, AT5G50890, AT4G11270, AT1G08165, AT3G27110, AT3G23940, AT1G34350, AT3G56590, AT3G11890, AT1G63820, UBC12, NG1, AT5G19740, DAN1, AT2G25737, AT5G25640, AT2G35450,
FLA2, AT4G14090, APRL4, AT4G33905, AT3G51500, AT4G01410, AGP16, AT3G13880, AT3G06890, AT4G05090, YSL6, AT5G47860, AT3G01085, AT2G05500, AT5G63440, AT3G41762, AT3G27520, AT2G26511, AT5G12000, AT3G56810, AT1G22550, AT2G36145, AT2G16230, AT3G49140, AT4G34220,
UCP3, TRZ1, AT1G23250, AT5G27470, CBSX4, AT2G28460, NAP12, MORF1, HD1, AT5G24000, AT3G51750, AT1G27120, FLA15, scpl50, AT5G65650, OEP6, AT1G05870, AT3G44970, AT4G37660, AT2G42300, AGO5, GSTT2, FATB, AT1G67280, AT3G46070,
AT1G05780, TRM25, AT2G24681, AT5G66420, SOB3, AT2G05765, HDH, AT1G48870, AT5G53070, AT4G15240, IQD3, AT5G17070, AT1G16650, MIRO2, AT1G33600, EXO70B2, AT3G12950, SAP7, DYT1, TBL28, UBP6, AT1G19710, AT5G63410, AT1G17620, AT2G33170,
AT2G24310, MIR157c, CAC1, MIR390a, PK1B, AT1G21770, emb2411, RLK, GATA6, SIR, AT2G27750, PTP1, AT3G02080, AT4G15765, AT4G35910, AT1G55380, AT1G08890, HPL1, AT3G58360, AT1G07500, AT2G39670, AT5G56140, AT4G35810, AT5G24570, AT5G65960,
AT3G46310, AGL52, AT2G40270, NIG, AT1G52660, CNGC16, AT3G18410, PAP8, CAC2, AT2G47680, AT1G79160, AT1G55090, AT1G14590, FLA16, AT3G61826, AT1G80550, AT2G46308, AT2G44310, AT5G16235, AT4G28920, G6PD5, AT4G36032, AT4G27360, AT3G26720, AT2G15345,
AT1G27170, AT4G08330, AT1G17350, AT1G56085, AT2G45990, PUB18, AT3G04040, AT1G47271, RP2, AT4G17420, AT1G52630, AT3G25573, AT4G36660, AT3G12460, AT3G06590, AT5G16010, AGL103, GA3OX4, AT3G25210, RABC2A, PHR1, RBL10, FAP1, GLDH, MYB120,
AT4G03480, NEK1, AT2G25185, SPHK2, AT3G08890, AT2G15320, AT1G60580, AT5G25752, CB5-A, AT1G15240, AT5G65620, AT1G03106, AT5G63130, AT5G14600, EMB1968, AT4G37895, TRX-M4, RUG3, MIR156d, LACS9, AT5G11840, AT1G31760, MYC4, AT5G02540, PUMP1,
KRP6, SLP2, AT2G21045, AT2G16890, AT5G04790, AT4G31470, AT1G15830, AT1G71530, CSY5, MGT9, AT3G02590, AT1G31490, AT5G65615, AT3G19470, AT1G73560, AT3G49490, AT5G55670, AT4G26040, AT3G04854, AT2G17442, AT2G22100, LPA3, MLP328, AT1G62730, AT1G14205,
EPS1, AT3G63480, NRPB1, AT1G54290, THO5, LGT9, AT1G61100, AT3G14320, AT5G15060, HSI2, ZF3, AT2G35120, AT2G43590, Pol{lambda}, AUL1, MEE15, AT1G73885, OVA9, AT1G71500, AT5G11310, AT5G01710, KDTA, AT1G36150, AT1G16022, UBP2,
OEP16-1, AT2G22270, RAPTOR1, AT3G51130, AGD6, AT1G02410, AT3G28980, GRP9, AT1G09390, MRL7-L, AT1G65080, AT3G23570, AT3G52860, AT5G26740, UGT85A4, AT3G22421, AT4G39040, MAF1, AT2G01710, AT5G54520, PTAC2, AT1G53200, PHOT2, AT3G25580, AT3G27630,
AT4G17350, AT2G24615, AT2G42485, AT1G50920, AT2G38800, AT5G13560, AT1G02380, AT2G44300, AT3G15548, ChlAKR, CIB1, AT1G08845, NAC027, AT1G66500, AT1G76880, UBQ14, AT4G14490, AT2G03565, AT1G11560, mtHsc70-1, AT3G17460, AT2G43300, AT1G76728, SFGH, AT1G76510,
AT4G16980, AT1G77250, AT1G60740, AT4G09640, AT3G57470, AT5G39090, AT1G57630, AT4G13110, NUC-L2, ABCG21, MEF8, RAB8, EIF2, AT5G07950, PPa6, AT4G04925, SETH5, AT1G64330, RPN8A, TAG1, AT2G14255, AT3G07200, AT3G60300, PLDALPHA1, AT3G19920,
AT4G33140, AT5G04160, AT3G63270, AT2G37370, GH9B1, AT5G52530, PDF1.5, AT1G27890, AT5G04800, AT4G36190, LCR31, AT4G23950, AT1G53345, AT4G36580, AT4G25030, AT4G14000, AT3G05625, AT1G80745, AT1G54920, TOM22-I, AT2G02061, AT5G42560, AT1G66820, AT5G08200, AT2G23672,
AT5G56020, AT4G00165, FAB1D, AT5G17660, DEG6, AT5G15140, emb1796, AT1G12440, AT1G19410, EDA11, AT5G19060, NP2, AT2G45340, AT1G12760, SUT2, AT5G64730, AT3G17920, AT5G14050, FBS3, AT3G61200, AT1G48590, U6-26, NAKR3, ABAP1, GulLO1,
ABCB9, AT5G01010, PRF5, TIM50, AT5G40310, AT4G09150, AT5G59240, AT3G57790, FBA4, AT2G20670, RPT2b, AT2G03370, AT3G01930, ALS3, AT3G50845, AT2G25950, At17.1, AT5G11650, STP4, AT5G28040, AT1G33670, AT3G57780, AT3G55760, LKP2, AT3G23090,
PSAO, AT2G16980, AT3G20850, AT5G08320, ATK3, MPK4, ADF11, AT4G36960, RIN1, AT5G16410, AT4G29640, ZCF61, RFI2, GBF2, SKU5, U2AF35B, CRY2, AT2G01480, UGT72B3, BGLU47, NUFIP, AT1G19200, AT4G00305, AT1G59833, AT1G02305,
AT3G15055, AT2G32645, AT4G33130, BSK10, AT4G32920, NHD2, AT2G41610, AtATG18a, AT1G76920, AT2G43630, PAI2, AT5G28442, AT2G35859, AT4G39930, AOX2, AT3G01950, AT4G19140, FP6, AT4G33930, AT4G23760, UBQ1, AT3G21781, AT3G07480, AT2G34590, AT1G64490,
AT5G62060, RPE, MES4, AT1G62050, AT4G35730, AT1G62490, ERF9, AT3G60650, AT3G56200, AT4G10390, MEK1, AT3G51940, AT2G30350, PDE338, DRB4, KEG, AT4G34300, AT1G11240, TUA6, AT3G08530, XTH12, AT3G55795, CMT1, ATGP4, AT1G23890,
AT3G05510, AT2G46900, AT4G39570, AT5G03640, GLE1, AT5G41130, AT1G68940, AT5G62330, AT5G65300, ABA2, AT3G58140, AT5G61495, AT2G15630, PMT6, ARF16, AT1G72080, AT5G56730, AT5G23212, AT2G03330, ABA1, AT4G15750, AT5G41908, UBC1, AT1G09580, CYP714A2,
AT2G34530, AT3G17780, AT3G28223, AT1G80133, AT3G62530, CTF18, RPF3, AT5G01910, RABG3c, AT5G24980, HXK2, AT3G52960, AT1G16930, AT1G49140, AT2G36895, P1R3, AT4G20190, ALG12, AT1G01453, AT1G77830, AT3G45443, AT5G24200, AT2G40116, SEN1, AT5G53710,
AT3G28330, AT4G39580, AT1G28610, EXO70D1, CID13, AT1G78480, CKA3, AT2G42520, AT5G64572, AT5G46080, AT1G28530, AAP1, UMAMIT16-psi, AT1G55000, AT2G33180, AT3G01620, AT5G57080, AT3G55070, AT3G03240, AT1G16290, MYB97, GG1, SEP4, AT5G10900, AT5G49850,
FRL1, AT1G15165, BHLH92, RBR1, LHCB6, NUDX26, DL3, AT3G59470, AT2G38100, AT5G11570, AT5G62350, GRP14, PEX11E, AT1G16800, AT1G18680, FLA17, CIP7, AT5G42110, AT4G10030, ATZW10, DIP2, SIB2, AT4G38260, AT4G32390, AT1G32530,
AT3G58795, AT1G01230, NAC13, AT5G52815, CHX20, MIR777, 3xHMG-box2, AT5G47550, hemb2, AT2G20940, PSAE-1, UMAMIT40, AT4G13440, AT5G49370, AT2G39630, MAPKKK18, RSR4, AT5G39410, AT4G14330, OASC, AT1G70000, AT3G03610, RABA1f, ANT1, AT2G03180,
PP2C5, PRORP3, AT1G62820, AT3G24780, GIP1, AT4G28230, AT5G09390, AT1G15810, AT3G51265, AT2G40450, AT1G72175, APC7, AT5G14011, AT3G05905, AT5G41180, AT1G13350, AT3G51990, GSTU6, ATSYP24, AT1G31240, AT4G15460, AT2G47410, VDAC5, AT3G01210, AT5G16420,
AT5G50860, AT2G41810, AT2G34310, AT4G14695, AT1G73810, AAT, VPS46.1, AT3G49970, AT1G06002, AT4G34540, AT1G11820, LEA, AT4G28703, AT5G67510, LHCA1, AT3G26930, AT3G09505, AT1G20530, AT5G61940, EDM2, AT5G63100, AT1G71420, AT1G71760, AT1G68470, AT3G54100,
AT3G32896, CRF4, AT3G55690, GT2, AT1G71950, HIT3, NF-YB3, MES9, AT3G01920, AT2G18520, AT5G22340, AT3G02010, AT5G07135, AT5G41920, AT4G00610, AT4G36010, NTRA, AT5G19950, AT1G77770, ASG5, NRT1.7, NUDX19, WRKY47, OFP4, MYB119,
SCL30A, AT4G12290, AT5G58210, AT3G56600, AT4G31290, AT3G16010, OFP6, AT3G55290, AT1G66235, AT5G07970, AT5G26600, AT4G29980, AT2G37555, SAR1, EMB3135, AT5G45730, AT2G45590, AT5G11550, AAP8, EDS1, CLE43, AT1G06840, AT3G07350, EHD2, AT4G39610,
MAML-4, APG8H, AT1G44125, PEX1, AT2G38330, U2.2, RAP2.6, AT3G48810, AT5G15040, AT5G64230, AT3G14890, AT5G50360, AT4G08867, AT4G25410, AT3G51090, AT2G46535, AT4G14900, AT1G23270, AT5G46170, AT4G29360, AT1G20460, AT5G64430, GCL1, EXLA2, ELF6,
AT3G60647, CNGC18, AT2G25130, AT4G23330, AT3G12880, SDH8, AT5G18850, CDKD1;3, PRA1.H, AT2G37580, ROH1, AT4G01730, AT2G13690, AT3G26700, AT3G59052, AT1G05136, AT2G40280, AT1G66480, TH9, AT2G31920, AT1G56385, AT5G39020, CAK4, HVA22D, AT2G37200,
AT3G05540, AT5G19900, HBT, AT3G49925, AT1G77480, AT2G15695, AT1G76020, RIP4, AT2G01070, AT5G05310, AT1G34630, AT5G09655, REV, ETFBETA, AT3G01705, AT1G64140, AT2G45320, AT5G63000, AT4G36090, RMR1, AT3G47836, AT1G20990, ACD1-LIKE, DOT2, AT2G31580,
AT1G03560, AT4G14620, AT1G21480, AT4G14096, AGL15, AT2G36140, AT4G01270, AT4G15820, AT3G60340, PEX13, AT3G14430, AT5G61490, FD1, TPS10, AT1G34580, DPMS2, AT5G55508, AT5G19110, AT4G31760, AT5G35200, NUDT2, AT5G04420, AT2G20635, AT3G51270, ARA4,
AT5G41450, AT1G75860, AT1G21060, AT5G27510, SPS2, STIPL1, AT3G16840, AT5G11810, RARE1, AT4G12540, AT3G58210, AT5G05750, EMB1030, AT1G76590, RIC2, FIP1, AT1G19490, SIEL, HL, TPR7, AT3G10680, AT4G36510, AT3G02750, PR4, AT5G21080,
AT5G10340, AT5G49500, PELPK1, AT5G20550, MGP4, AT3G21790, TSPO, GUS2, AT2G24030, CAM5, CSLB01, AT1G22890, AT3G08920, AT3G55020, AT1G71900, AT3G10060, AT5G02280, IGPD, Nek7, GAUT10, AT5G43680, GATL2, AT2G32310, AT3G24510, AT2G44830,
AT3G01630, TPR2, AT1G48580, AT3G46570, ESE2, AT3G43220, AT2G10602, AT1G04360, SPA2, ASHR2, AT5G42850, AT5G40070, AT4G21740, VDAC4, AT5G49320, TRXF1, BGAL14, AT4G38405, AT1G22610, AT2G47844, JAZ3, AT5G55350, AT3G58180, AT2G33260, FT1,
AT5G27990, RPL4, AT1G27210, TPS11, CPR1, SQE6, AT1G33170, AT3G43583, GIK, AT3G03420, OMT1, AT2G01680, NRPB9B, UGT72E1, AT4G38410, AT2G27830, AT1G76970, AT5G37550, AT4G08460, AHG1, MCCA, PTAC6, SIS, AT1G32172, GRIK2,
AT1G53785, PAB6, AT4G24550, AT4G38640, AUG4, AT3G03990, MCM10, AT5G50090, HTA9, AT2G44410, AT3G25855, CAC3, EMB93, AT2G39620, AT2G16990, AT1G74130, NHL3, LSU1, AT3G02480, COQ3, AT5G20160, DIC3, AT5G21105, MIR168b, cdc2cAt,
ACHT2, SGR9, GlcNAc1pUT1, ECS1, FBP7, iqd2, EMB2261, ELF4-L1, RUS2, AT3G10350, AT4G28140, AT3G51190, PERK10, AT5G55131, ORC3, SEC15B, NRS/ER, HDA18, INH3, RMF, ATGLR1.2, CBL3, AGG3, AT5G15750, PSAH2,
AT3G49830, AT1G01970, NAC075, AT1G57610, AT3G46800, NF-YC4, ERF10, ROPGEF11, ERF11, FBH2, CINV1, AT3G12420, UGT85A5, IQD25, AT1G21470, AGD8, VPS35C, SAP, AT3G09480, AT1G13390, AT2G16595, HEB1, AT2G25964, CAM4, AT5G40860,
TIFY7, AT4G12680, AT1G14670, AT2G20250, AT2G44255, AT4G02940, AT5G55140, AT3G60410, TBL19, AT2G32350, AT1G74730, AT2G37362, AT2G28625, AT1G02960, AT1G34110, AT5G03980, AT1G54670, IAA20, AT4G03298, AT1G50450, AT2G27090, PA200, ARF6, AT5G57170, AT5G44170,
FBH1, AT4G27880, AT5G64680, AT4G31430, SPL2, SUN2, AT3G43580, DIM1A, AT2G31940, AT1G77010, AT1G07128, AT5G57960, ATX1, AT1G26200, EC1.5, AT5G13200, AT1G74929, AT3G15780, cPT4, AT3G07440, AT3G53065, AtkdsA1, GTE8, AT5G19030, AT5G17360,
AT1G09794, LOG9, AT4G39795, APC3, SD3, AT1G59860, ATU2AF35A, AT2G31005, AT1G53060, PERK14, AT1G78620, AT1G03150, CYTC6A, AT3G13594, AT2G17360, AT5G57035, DRH1, GH9B7, CYP72A7, AT5G10946, PSBO1, AT4G01200, RHM1, GLX2-5, PP2-B6,
AT2G41600, CGR3, AT5G46874, AT2G43138, HOL2, AT3G49400, AT2G32090, AT5G41140, AT1G26290, NTMC2T4, AAO3, AT5G18210, SDHAF2, AT5G48240, AT5G13030, AT5G16360, INDH, AT3G61829, AT4G14310, RACK1C_AT, AT1G67900, TBL16, MGT7, AT1G67920, HSFA3,
AT3G55940, AGL71, TIM9, AT5G07030, AT5G06210, AT4G31480, DEAR2, AT4G13630, XBAT33, AT4G11876, THIC, AT3G18880, MIF3, PRK5, AT1G44542, AT2G32040, ABCG32, ACA7, AT5G21940, AT2G38870, AT3G22121, AT1G63660, AT1G32928, AT5G49555, ERL1,
AT3G48550, AT2G25200, PMM, AT1G61780, AT4G17260, AT3G20710, ATAF1, MCM4, PSBW, AT1G79520, AT2G35880, RHS16, AT2G39710, AT4G31570, GLY3, AT4G28310, AT1G20691, ATM, ATPD, AT4G28670, AT3G61715, EMB2219, AT5G59770, AT5G01980, IRX15-L,
TAF8, TLP7, AT4G31460, AT5G47030, AT4G25660, AT3G27680, ACS12, VFB1, AT4G20080, SWAP70, AT5G50780, AT3G13845, AT2G42170, WPP1, AT5G27390, AGL98, AT2G38410, RHS12, AT3G09550, ICK1, AT2G03690, AT2G45910, AT1G12310, RR14, AT5G18540,
sks14, AT4G26480, AT5G48760, AT2G26692, KNATM, VDAC2, AT5G59305, AT5G55410, AT2G47020, TIC, AT1G11920, AT4G16040, AT5G66060, AT5G51900, AT3G63540, ASG3, AT3G58600, WAG2, AT1G67820, AT5G51920, AT3G52680, AT4G30100, AT3G62810, AT3G01360, AT2G36220,
AT5G60160, AT3G23300, AT1G65830, LRX3, AT1G52860, AT1G15320, AT3G05390, ATERDJ3A, AT4G02580, ATH9, HAI3, YLS9, AT4G16500, AT1G23390, LTP2, RLP51, AT3G52390, IDH-IV, UBC32, AT5G09540, AT1G02540, AT4G01860, 2-Cys Prx B, AT1G14450, LNO1,
AT1G45110, AT5G64710, AT1G76450, AT3G56020, AT1G17615, AT3G45880, AT1G50954, CcdA, AT4G38820, LUP1, AT3G18190, LSH9, CNX7, AT3G07940, AT3G56740, AT2G43620, AT3G23420, AT1G12150, AT5G66500, NTMC2T2.1, AT5G53440, bZIP16, PIA1, AT3G16200, CNGC10,
AT3G07025, AT3G15830, CSLE1, AT5G54100, AT3G55420, AT1G61400, AT3G26470, PTR1, IRT2, AT2G34580, HMA5, AT2G41225, AT1G76065, AT2G17850, AT3G01060, TED3, GAPB, AT1G75590, AT2G34990, AT4G18975, CYCD3;1, AT2G03230, XTH6, DGS1, AT2G47720,
AT1G12130, AT3G25990, MAP1B, AT4G37130, HDA7, NUDT7, ARGAH2, EIF3G2, AT3G05545, SIP3, FRI, FUS9, AT4G14380, NOL, AT5G11325, AT5G03990, AT1G80500, RHD3, MAPR4, CB5-E, AT5G16810, AT4G17453, AT5G18710, ABCG27, AT1G72170,
CYP94D1, CKL13, AT2G45930, ARF18, PnsB1, AT5G52355, AT3G46300, AT5G14970, AT4G10740, AT2G33410, AT4G19610, AT5G21090, AT5G10010, MTR4, ATMAP65-6, AT5G05400, emb2742, MTO3, AT2G39865, AT1G53010, RANGAP1, LOX5, AT5G44320, NFU5, AT3G07290,
AT5G55440, MIR866, AT2G01060, AT1G45010, ATCHR12, AT1G08390, AT5G58000, AGL77, AT5G01670, AT3G61800, BGLU17, CNI1, AT2G21780, AT3G53820, AT2G44700, AT1G76770, AT3G61790, MPK20, AT1G49790, AT4G39615, AT5G45910, AT5G11850, GATA7, AT5G61240, AT5G49610,
GATL4, AT1G60545, ATVPS33, AT1G44414, AT2G34230, ROPGEF12, AMP1, AT1G31720, AT5G49560, AT5G64380, CYSB, APEM9, ABCD2, XPB2, CKB1, AT5G18200, AT4G33660, emb2737, MBAC1, AT3G03920, AT2G36570, AT1G69485, AT3G08640, NFU1, AT3G01160,
AT4G33960, AT4G14360, AT3G02900, AT3G45310, AT5G02920, AT1G60505, AT5G05300, AT5G35870, AT1G77570, AT1G23074, AT1G77992, AT2G38030, LSH2, IQD16, AT2G42730, AT3G62528, AT1G09575, POM1, AT5G22810, AT1G15860, ADK, AT3G52470, NDL1, AT1G76380, AT5G15480,
ATI1, AT1G12160, AT3G54363, AT5G04170, AT4G05270, ACBP4, AT5G06755, AT5G19370, TRM4, AT2G21480, IAA9, WIN1, DRP5A, AT5G55330, SLK2, SQE2, AT4G09060, AT2G22340, AT2G38590, AT1G23970, AT3G54910, AT4G29520, AT5G19960, AT3G60270, AT4G35320,
TPI, AT4G04221, AT1G33330, AT3G05810, PUM3, RAB7B, AT1G60525, AT2G22900, AT2G13440, AT2G29510, AT2G18620, AT1G76170, LBD42, AT3G46630, CYP71B9, AT4G09580, AIG2L, TRM20, AT3G22180, AT3G05130, AT1G53760, CIPK5, PQL3, AT5G53260, RID3,
iPGAM2, AT3G11180, TFIIS, ARP6, DHAR3, AT2G42920, AT1G64405, GLCAK, RAV1, AT1G70220, AT5G53500, AT1G15825, FLC, AT4G23520, CXIP4, ACS8, ARC5, AT3G21755, AT4G15885, AT1G78780, AT3G17640, EMB2453, AT2G21195, PGPS2, AT5G14240,
AT3G08910, ERD1, AT3G11120, AT4G19190, AT4G23820, HOS1, AT5G44900, AT5G12270, BZO2H1, AT4G04223, AT4G26055, AT3G04970, AT1G29041, AT2G35470, AT5G48020, AT4G21140, AT4G13550, AT5G37840, AT5G07590, AT3G57450, SYP111, BBX21, AT5G13500, CAK1AT, AT5G13350,
AT4G18950, AT2G33550, AT5G40600, AT1G06010, TBL41, RIBA2, AT2G05812, AT5G63370, AT4G26120, STN8, CYP71B31, PDV1, CDKE;1, TOM22-V, SERAT1;1, AT2G37585, AT2G36950, bZIP5, MOS2, ETP1, AT3G25060, AT1G73760, FLS6, AT5G04970, JAZ6,
AT4G26980, AT3G03405, AT5G18970, AT1G50290, AT2G43550, TOR, MBF1A, AT5G09380, LPPbeta, AT1G78400, AT1G14560, AT5G26090, AT1G25360, AT1G13780, SNRK2.1, AT1G23410, AT4G13955, AT1G18415, AT3G55790, AT1G24040, AT5G58030, AT2G42970, AT1G71865, AT4G14622, AT2G24560,
AT2G41760, MEE25, AT4G38810, AT5G38340, AT3G24490, ERD7, MES10, AT4G02370, AT2G23118, MAN1, AT1G06960, AT2G02510, AT3G13686, AT1G03810, PRA1.B4, AT5G59385, PDIL1-4, AT5G13260, PFK5, sks13, AT1G07728, AT5G47229, AT1G72070, SRO2, PIS2,
MAN7, AT3G15359, AT5G20050, RABH1a, BSK9, NTM1, PRP1, AT5G01780, AT1G09730, SHM4, RAD23A, AT4G14100, AT5G12340, AT4G20030, AT2G20835, AT1G29640, AT1G78560, AT3G03320, AT3G41768, MOP10, AT5G16220, AT4G01328, AT1G28250, AT5G01170, AT5G54850,
VIM1, AT3G14390, MS5, PLDP2, AT3G61825, RHL41, AT1G05920, ENODL14, AT3G46750, AT3G55870, HDA9, AT4G13990, MEI1, AT1G49170, AT3G52610, AT1G67950, AT1G25370, AT5G08390, AT1G26100, AT3G50420, WIP3, IMPA-5, AT5G16200, AT3G58000, AT3G09440,
AT5G60548, AT4G34960, AT5G41500, AT3G26130, AT1G04140, AT4G39860, SHI, BGLU25, AT5G47360, ACS5, AT5G58100, AT1G26665, MST1, AT2G05920, AT4G29490, POLD4, AT1G15940, AT4G22290, LST8-1, ANT, AT3G07250, AT5G42210, AT4G24130, AT5G42190, 5PTASE11,
PCK2, AT5G63550, AT3G19274, AT2G03740, AT5G23330, AT5G39940, AT1G09750, HP6, PAP25, IMS1, AT2G39420, NEK3, AT1G54070, RBP45A, AT5G32470, SCAMP2, SERPIN1, AT5G18590, AGF1, AT3G59350, AT2G40050, PEX22, AT1G58037, AT4G13500, AT2G42150,
PTAC3, AT5G62200, AT5G40880, AT1G15330, AT3G19560, AT5G24165, AT3G60490, AT1G64610, AT2G33855, GRX480, CPK4, AT5G52970, BGAL2, AT1G19290, AT5G59020, AT1G16430, APK2B, AT1G12380, AT2G39360, CYP71, PP2-A1, AT4G22360, APC1, TRS120, AT1G78265,
OPR2, AT5G21100, AT3G52070, UGT74F2, AT3G15940, AT3G55920, ADS2, AT3G48800, MUB4, PRMT11, SNRK2.3, SDG11, AT1G50980, AT1G51090, AT1G29290, AT2G40600, AT2G24410, AT5G60170, AT3G06778, AGT2, AT5G50040, ENO1, 5PTase12, AT3G47940, AT4G26670,
RLP32, AT5G63940, AT3G15480, XTH8, AT3G45770, AT5G62080, AT4G30240, AT3G16700, AT1G62410, AT3G02650, EMB2770, AT1G64255, MKS1, EME1B, AT3G55930, AMT1;4, WRKY15, DOF2, PSBQA, AT4G39838, AGL67, AT4G15730, AT1G19960, AT1G66510, AT1G78760,
YLMG2, AT5G52552, AT4G19130, RLP16, DEG3, SUVR4, AT1G18270, CRT1b, AT3G20430, MKK6, PGL34, SPDS1, CXE13, OLEO4, AT5G11416, PUB19, PDE247, AGO2, AT3G52790, AT5G38240, CLE13, GSNAP, TOM6, FAD6, ACHT3,
AT1G08210, Hop2, AT2G26090, NET4A, AT3G44190, AT4G27510, AT3G50860, AT5G64160, AT5G03560, MEE50, AT1G51370, AT3G03847, AT2G05060, AT5G23610, AT4G00350, ARIA, AT2G43450, PEX11D, AT2G35580, AT1G19970, SWI3C, AT4G39745, AT2G39415, COR47, AT3G45040,
VIP2, HMGB2, AT1G15170, AT3G01560, AT4G02160, AT5G05240, NAC060, NPX1, NRPB3, AT5G59450, PP2CG1, AT3G58760, SHY2, AT5G57970, MUR3, AT5G03030, TTN1, AT4G00590, AT3G16780, MENG, AT1G16916, AT1G54300, sks4, AT5G41470, AT2G34970,
AT5G17830, AT1G49475, PLC1, AT2G45710, AT4G27720, AT3G52710, AT1G13930, AT1G26270, OTLD1, WOX13, AT5G05990, ABCI19, PRA1.F4, AT1G43580, AT1G05140, AT4G28400, AT4G39550, MC1, MSL6, FIP2, RAP2.1, AT3G18150, MBD7, AT5G18310, ASP1,
AT3G13140, AN, AT3G56470, AT1G63340, AT4G00752, TAF6B, RGP2, AT3G26235, AT1G19110, AT3G60710, PAL2, AT1G34220, IQD23, AT5G18400, AT4G18490, AT2G04100, MED10A, AT5G05370, AT2G41730, AT2G35765, DHAR2, AAE15, AT5G57460, AT5G38250, AT1G30590,
AT3G27180, AT1G18490, BLOS1, AT1G53530, TRX3, AT5G03204, AT4G34265, DiT1, MAN5, AT5G58980, ACHT4, AT5G45920, MYB99, AT5G57300, AT5G10730, AT4G25920, AT1G26160, AT4G14260, AT4G32640, AT3G22057, AT4G31875, HSP93-III, ECR1, AT3G17120, MORF3,
AT5G38400, AT5G25754, AT3G24850, AT5G61330, CLPS5, AT4G17920, AT4G09587, AT1G75891, AT5G51490, AT3G57210, AT4G08580, AT1G72240, RPP27, AT5G41265, AT4G37170, COR413-PM1, AT5G17350, PAP21, RAS1, AT5G48970, AT5G55220, AT5G27410, PAT2, AT5G06865, AT3G06640,
ST2A, CLE41, GDI, ATG8E, AT2G44735, CSD3, AT2G37320, AT5G15581, AT1G28690, AT1G03020, AT2G45126, AT2G23755, REP, VAB1, AT3G60540, AT1G10690, SDE5, MGT4, AT4G17430, TTN5, AT2G21440, TAT3, AT4G09120, AT2G02030, AT5G15520,
PYL13, AHP5, LSU3, UVI4, PSAT, AT5G61710, SPP, AT1G07030, AT5G41950, AT3G06145, MMD1, AT3G21490, STR16, AT2G42700, AT5G20660, AT1G70270, B73, AT3G10930, SGT1B, PPC4, AT2G34050, AT3G13800, NCED9, AT5G67170, AT3G60090,
AT1G55430, RIC1, TFIIIA, TOPP7, AT3G11405, AT5G11960, AT4G00160, AT2G18190, AT1G76640, BSK1, HSFA9, ARF17, AT4G38790, NIMIN1, bHLH093, AT1G29660, RHA1, GIP2, AT4G10330, ECT9, AT1G05270, AT2G04390, GAMMA-TIP, STT3A, AT5G49840,
EXO70D2, HMT-1, NRT2.2, CYCD7;1, AT1G62790, AT2G04790, AT1G62301, AT4G33355, CLASP, NAC048, AT4G20210, AT3G60420, AT3G53668, MTO1, AT2G45700, AT2G42690, DEG14, AT3G18230, AT3G17770, MES3, SAUR28, AT2G22520, AGL14, WAG1, MPK17,
HGPT, AXS1, AT2G45460, Tic20-I, RAD23B, AT5G38155, AT3G50895, ABCG5, AT5G38750, BGAL9, AT5G01650, AT5G45280, GLC, AT1G33230, AT2G47690, BGLU19, RGL3, VLN3, AT5G25750, RDR2, EMB3103, AT3G13227, AT5G53050, AT4G09560, AT3G11930,
AT2G30320, AT4G14530, SDH1-1, AT3G44800, RGF6, AT2G42550, CMPG2, DRT112, AT4G17930, AT5G07760, ATCSA-1, AT2G31018, AT3G53294, AT1G19230, AT5G20950, AT1G28680, VAR3, AT1G76185, AT2G20495, RD20, AT4G39955, AT5G35160, AT2G03310, AT5G27460, DGR2,
LEA18, AT1G45236, PAP15, ROF1, AT5G08090, TOE2, RSH1, PSAD-1, AT1G68340, HAP6, NF-YC1, AT1G70880, AT4G25020, ROS3, AT2G37780, AT5G67411, RALFL31, AT2G35900, NATA1, AT1G71828, NAD-ME2, AT4G39750, AT5G61290, TOC64-III, AT2G31218,
AT3G60380, AT5G41620, SKP1, ALMT9, AT5G15220, AT5G03810, AT3G11640, USP, AT1G63310, AT5G02960, AT1G05675, AT1G04670, AT3G15570, AT5G11720, MMH-1, AT3G19630, PDIL5-1, AT5G22875, MED32, ABCE2, AT5G38890, AT5G49280, AFH14, AT5G37470, AGO3,
CYP94D2, AT5G06280, AT5G14850, AT1G24290, AT2G23100, AT4G38030, AT4G28550, PRA1.B6, AT5G64650, AT2G23060, LRL3, AT1G06650, AT5G51110, AT4G07950, AT4G32120, AT5G13340, HKL3, emb2444, AT1G47390, ckl4, AT4G12650, AT5G67290, AT1G73180, KOM, AT3G14260,
AT1G64260, AT4G34975, AT5G51420, AT2G28920, AT5G67610, SETH6, GH9C3, BPC7, BRXL1, AT5G38640, AT2G43140, AT5G65440, ABR1, AT2G45730, AT1G68568, ATPXG2, CMPG1, AT4G23500, AT2G42770, HIT1, AT2G25530, AT5G58575, AT4G15450, AT5G43245, PP2CA,
MOS6, AT1G45688, CLT3, GolS3, AT5G37050, DRS1, VIK, AT4G37175, AT5G14450, PDC3, AT3G08636, AT3G12290, AT1G11655, AT4G32105, XIB, AT3G20360, MC9, AT4G28930, AT1G78040, CESA1, AT1G18745, AT2G43137, ZFP5, AT3G57310, EMB2771,
AT5G14440, AT5G38820, AT1G03520, PME3, AT5G43950, AT1G07870, STP6, RSH3, AT1G68500, AT1G23100, AT1G73020, AT3G19520, CESA2, AT1G02070, AT1G02160, FBA8, AT3G44850, TUA5, AT2G04230, AT3G62710, RDUF2, AT2G45315, PBC1, AT4G16200, CXE17,
NTMC2T6.1, AT1G65070, AT1G48570, SQS1, AT5G63820, AT3G07120, RTFL4, STY1, SDG20, AT3G24480, LBD4, RSW3, AT4G39360, POP1, AT3G24150, FRS6, AT4G10130, AT4G01700, AT5G20740, emb2386, AT2G13422, ZYP1a, AT5G10120, AT3G60750, AT4G34415,
KIN1, AT3G49950, PMEPCRF, RPL16A, AT2G46120, AT3G13690, BON2, AT3G21380, AT3G09750, AT3G09630, AT1G29470, AT1G01810, AT1G63730, AT3G58700, AT1G78030, OPT8, AT1G64500, YAB5, AT3G58420, AT5G15260, CYP71A19, AT1G20490, AT3G24840, ABCG8, AT3G57540,
AT3G21620, AT5G44330, PMSR1, AT1G06148, AT1G05770, AT1G24600, ORC1B, AUG5, AT4G08540, AT5G01740, AT1G80290, EXLA1, AT5G11620, AT2G39100, AT4G38401, AT1G05030, AT5G22320, AT2G29500, AT4G10190, AT1G20480, ATPC2, RPT4A, AT1G53080, AT5G61620, AT5G54040,
AT2G23390, AT5G38720, AT1G33110, AT3G23770, AT1G26660, TOM2A, AT2G41231, IAA16, MEF20, TPR3, AT2G34585, AT5G24760, AT2G48030, AT3G48460, MRPL11, AT4G32350, AT1G17630, AT5G14540, AT5G15820, LCR69, KIN2, AT2G23400, AT3G15240, AT1G31870, AT1G03260,
AT4G38760, CHX14, AT2G24420, CLE16, AT5G38730, PRR7, APG8A, AT4G01610, HTB2, AT5G23430, AT2G39600, TAF13, AGL31, AT5G35631, AT1G61920, AT3G16680, SAUR29, ACS10, AT5G24350, RAD9

Regulon: AT4G16750 binding targets
Family: AP2EREBP
Product: Integrase-type DNA-binding superfamily protein
GEO sample: GSM1925044
